Organism: Homo sapiens
Source: miEAA, miRPathDB GO Molecular function mature

microRNAs (4):
hsa-miR-106a-5p, hsa-miR-33b-3p, hsa-miR-515-3p, hsa-miR-519e-3p

microRNA set: thrombin-activated receptor activity
